Organism: Homo sapiens
Source: Orphanet rare diseases and associated genes

Associated genes (1):
- RNU4ATAC (RNA, U4atac small nuclear): disease-causing germline mutation(s), PMID:26522830

Disease: Roifman syndrome
A rare, genetic immuno-osseous dysplasia associated with pre- and post-natal growth retardation, retinopathy, microcephaly, intellectual disability and dysmorphic features.
Identifier: ORPHA:353298
Parent terms: is a Spondyloepiphyseal dysplasia and spondyloepimetaphyseal dysplasia; is a Multiple congenital anomalies/dysmorphic syndrome-intellectual disability; is a Genetic multiple congenital anomalies/dysmorphic syndrome-intellectual disability; is a Immuno-osseous dysplasia
